Organism: Mus musculus
Source: Mouse Genome Informatics, Mammalian Phenotype annotations of single-gene genotypes

Genes whose perturbation gives this phenotype (1):
- Daxx (Fas death domain-associated protein): Daxx<tm1Led>/Daxx<tm1Led> PMID:10444590

Phenotype: absent placenta
absence of the organ of metabolic interchange between fetus and mother, which is partly of embryonic origin and partly of maternal origin
Identifier: MP:0013181
Synonyms: missing placenta; placenta agenesis; placental agenesis
Parent terms: is a abnormal placenta morphology
